Organism: Homo sapiens
Source: miEAA, GO Annotations indirect mature

microRNAs (266):
hsa-let-7b-5p hsa-miR-204-3p hsa-miR-3689c hsa-miR-6765-3p hsa-miR-523-5p hsa-miR-191-3p hsa-miR-4505 hsa-miR-6133 hsa-miR-3652 hsa-miR-9-5p hsa-miR-4517 hsa-miR-518f-5p hsa-miR-26a-5p hsa-miR-21-5p hsa-miR-889-5p hsa-miR-5692c hsa-miR-615-3p hsa-miR-4455 hsa-miR-4327 hsa-miR-6883-5p hsa-miR-6499-5p hsa-miR-6799-5p hsa-miR-5692b hsa-miR-449c-5p hsa-miR-3689b-3p
hsa-miR-4635 hsa-miR-92a-3p hsa-miR-4710 hsa-miR-4478 hsa-miR-7977 hsa-miR-153-3p hsa-miR-5580-3p hsa-miR-6808-5p hsa-miR-1226-3p hsa-miR-518d-5p hsa-miR-6825-5p hsa-miR-6779-5p hsa-miR-455-3p hsa-miR-6726-5p hsa-miR-367-3p hsa-miR-106b-5p hsa-miR-6089 hsa-miR-23b-3p hsa-miR-92b-3p hsa-miR-6842-5p hsa-miR-663a hsa-miR-30b-5p hsa-miR-556-5p hsa-miR-4433a-3p hsa-miR-448
hsa-miR-6785-5p hsa-miR-1247-3p hsa-miR-4789-3p hsa-miR-6875-5p hsa-miR-30b-3p hsa-miR-5186 hsa-miR-6807-5p hsa-miR-8485 hsa-miR-3161 hsa-miR-6499-3p hsa-miR-1273h-5p hsa-miR-665 hsa-miR-500a-3p hsa-miR-485-5p hsa-miR-6781-5p hsa-miR-7106-5p hsa-miR-513a-3p hsa-miR-4652-3p hsa-miR-30a-5p hsa-miR-744-5p hsa-miR-5572 hsa-miR-7162-3p hsa-miR-199a-5p hsa-miR-502-3p hsa-miR-3150a-3p
hsa-miR-3622b-5p hsa-miR-4698 hsa-miR-10b-5p hsa-miR-4705 hsa-miR-30c-5p hsa-miR-5196-3p hsa-miR-4260 hsa-miR-330-5p hsa-miR-34c-5p hsa-miR-34a-5p hsa-miR-619-5p hsa-miR-488-5p hsa-miR-449b-5p hsa-miR-4677-3p hsa-miR-6505-5p hsa-miR-6752-5p hsa-miR-544b hsa-miR-155-5p hsa-miR-24-3p hsa-miR-5684 hsa-miR-3689a-3p hsa-miR-4284 hsa-miR-513c-3p hsa-miR-483-5p hsa-miR-1539
hsa-miR-4786-5p hsa-miR-4748 hsa-miR-599 hsa-miR-4704-3p hsa-miR-331-3p hsa-miR-520c-5p hsa-miR-25-5p hsa-miR-5682 hsa-miR-6763-5p hsa-miR-29a-3p hsa-miR-6130 hsa-miR-3192-5p hsa-miR-449a hsa-miR-8063 hsa-miR-939-5p hsa-miR-20b-3p hsa-miR-4524b-3p hsa-miR-610 hsa-miR-5690 hsa-miR-4282 hsa-miR-5588-3p hsa-miR-4743-3p hsa-miR-514a-5p hsa-miR-2110 hsa-miR-7846-3p
hsa-miR-3682-5p hsa-miR-450a-2-3p hsa-miR-5685 hsa-miR-148b-3p hsa-miR-7855-5p hsa-miR-518e-5p hsa-miR-519a-5p hsa-miR-582-5p hsa-miR-26b-5p hsa-miR-495-3p hsa-miR-4722-5p hsa-miR-128-1-5p hsa-miR-376a-3p hsa-miR-18a-3p hsa-miR-181c-5p hsa-miR-510-5p hsa-miR-6732-5p hsa-miR-219b-5p hsa-miR-335-5p hsa-miR-1343-5p hsa-miR-218-5p hsa-miR-4300 hsa-miR-4793-5p hsa-miR-6516-5p hsa-miR-519c-5p
hsa-miR-503-3p hsa-miR-149-3p hsa-miR-920 hsa-miR-484 hsa-miR-6506-5p hsa-miR-4787-3p hsa-miR-5000-5p hsa-miR-6834-5p hsa-miR-362-5p hsa-miR-3622b-3p hsa-miR-607 hsa-miR-4645-3p hsa-miR-433-3p hsa-miR-6884-5p hsa-miR-519b-5p hsa-miR-29b-3p hsa-miR-3614-3p hsa-miR-182-5p hsa-miR-30e-5p hsa-miR-6842-3p hsa-miR-4690-3p hsa-miR-375-3p hsa-miR-5787 hsa-miR-296-5p hsa-miR-6746-5p
hsa-miR-4743-5p hsa-miR-6735-3p hsa-miR-4643 hsa-miR-2114-5p hsa-miR-668-5p hsa-miR-1827 hsa-miR-3929 hsa-miR-6884-3p hsa-miR-30d-5p hsa-miR-4649-3p hsa-miR-522-5p hsa-miR-2682-5p hsa-miR-1294 hsa-miR-520g-5p hsa-miR-940 hsa-miR-34b-5p hsa-miR-145-5p hsa-miR-6893-5p hsa-miR-5583-3p hsa-miR-4537 hsa-miR-7-5p hsa-miR-376b-3p hsa-miR-517-5p hsa-miR-100-5p hsa-miR-3606-3p
hsa-miR-16-5p hsa-miR-767-5p hsa-miR-193b-3p hsa-miR-4316 hsa-miR-5591-5p hsa-miR-4679 hsa-miR-25-3p hsa-miR-3178 hsa-miR-2392 hsa-miR-526a-5p hsa-miR-6782-3p hsa-miR-128-2-5p hsa-miR-383-3p hsa-miR-1257 hsa-miR-6511a-3p hsa-miR-101-3p hsa-miR-500b-5p hsa-miR-4768-3p hsa-miR-3126-5p hsa-miR-6080 hsa-miR-363-3p hsa-miR-4314 hsa-miR-760 hsa-miR-3175 hsa-miR-6720-3p
hsa-miR-103b hsa-miR-766-5p hsa-miR-6511b-3p hsa-miR-6127 hsa-miR-8064 hsa-miR-6857-5p hsa-miR-5688 hsa-miR-19b-1-5p hsa-miR-6129 hsa-miR-125b-5p hsa-miR-378a-5p hsa-miR-7110-5p hsa-let-7a-5p hsa-miR-7160-5p hsa-miR-4510 hsa-miR-29c-3p hsa-miR-6771-5p hsa-miR-501-3p hsa-miR-6866-5p hsa-miR-4728-5p hsa-miR-6810-5p hsa-miR-655-5p hsa-miR-520a-5p hsa-miR-744-3p hsa-miR-3622a-3p
hsa-miR-548c-3p hsa-miR-222-3p hsa-miR-3922-5p hsa-miR-1225-3p hsa-miR-326 hsa-miR-3180-5p hsa-miR-4646-5p hsa-miR-6780a-5p hsa-miR-32-5p hsa-miR-658 hsa-miR-3714 hsa-miR-525-5p hsa-miR-6747-5p hsa-let-7i-5p hsa-miR-6871-3p hsa-miR-4430

microRNA set: natural killer cell activation (GO:0030101)
